Organism: Homo sapiens
Source: DGIdb

Targets (5):
- GRIN1 (glutamate ionotropic receptor NMDA type subunit 1): inhibitor; GuideToPharmacology
- GRIN2A (glutamate ionotropic receptor NMDA type subunit 2A): inhibitor; GuideToPharmacology
- GRIN2B (glutamate ionotropic receptor NMDA type subunit 2B): inhibitor; GuideToPharmacology
- GRIN2C (glutamate ionotropic receptor NMDA type subunit 2C): inhibitor; GuideToPharmacology
- GRIN2D (glutamate ionotropic receptor NMDA type subunit 2D): inhibitor; GuideToPharmacology

Compound: [3H]CGP61594
